ATF1 (activating transcription factor 1)
Homo sapiens, TFLink, small-scale evidence

Targets (95):
- NTRK1 (neurotrophic receptor tyrosine kinase 1): chromatin immunoprecipitation assay, inferred by curator [GTRD, ReMap, TRED]; PMID 29126285, 27924024, 17202159
- CCL5 (C-C motif chemokine ligand 5): inferred by curator [TRED]; PMID 17202159
- PLAUR (plasminogen activator, urokinase receptor): chromatin immunoprecipitation assay, inferred by curator [GTRD, ReMap, TRED, TRRUST]; PMID 29126285, 12369939, 27924024, 17202159, 29087512
- SPRR3 (small proline rich protein 3): inferred by curator [TRED]; PMID 17202159
- ST3GAL5 (ST3 beta-galactoside alpha-2,3-sialyltransferase 5): chromatin immunoprecipitation assay, inferred by curator [GTRD, TRED]; PMID 27924024, 17202159
- SLC6A4 (solute carrier family 6 member 4): chromatin immunoprecipitation assay, inferred by curator [GTRD, TRED]; PMID 27924024, 17202159
- OXT (oxytocin/neurophysin I prepropeptide): chromatin immunoprecipitation assay, inferred by curator [GTRD, TRED]; PMID 27924024, 17202159
- MUC1 (mucin 1, cell surface associated): chromatin immunoprecipitation assay, inferred by curator [GTRD, ReMap, TRED]; PMID 29126285, 27924024, 17202159
- AQP3 (aquaporin 3 (Gill blood group)): chromatin immunoprecipitation assay, inferred by curator [GTRD, TRED]; PMID 27924024, 17202159
- GH2 (growth hormone 2): chromatin immunoprecipitation assay, inferred by curator [GTRD, TRED]; PMID 27924024, 17202159
- ADRB3 (adrenoceptor beta 3): inferred by curator [TRED]; PMID 17202159
- LORICRIN (loricrin cornified envelope precursor protein): inferred by curator [TRED]; PMID 17202159
- INHBA (inhibin subunit beta A): inferred by curator [TRED]; PMID 17202159
- CCNA1 (cyclin A1): inferred by curator [TRED, TRRUST]; PMID 17202159, 29087512, 12044952
- TGFB2 (transforming growth factor beta 2): chromatin immunoprecipitation assay, electrophoretic mobility shift assay, inferred by curator [HTRI, ReMap, TRED, TRRUST]; PMID 29126285, 11776974, 17202159, 29087512, 22900683
- DPAGT1 (dolichyl-phosphate N-acetylglucosaminephosphotransferase 1): chromatin immunoprecipitation assay, inferred by curator [GTRD, ReMap, TRED]; PMID 29126285, 27924024, 17202159
- MITF (melanocyte inducing transcription factor): chromatin immunoprecipitation assay, inferred by curator [GTRD, ReMap, TRRUST]; PMID 29126285, 12966428, 27924024, 29087512, 20068147
- IL10 (interleukin 10): inferred by curator [TRED, TRRUST]; PMID 17202159, 29087512, 10540320
- IFNAR1 (interferon alpha and beta receptor subunit 1): chromatin immunoprecipitation assay, inferred by curator [GTRD, ReMap, TRED]; PMID 29126285, 27924024, 17202159
- MAP1LC3B (microtubule associated protein 1 light chain 3 beta): chromatin immunoprecipitation assay, inferred by curator [GTRD, ReMap, TRRUST]; PMID 29126285, 29087512, 20514020, 27924024
- ACHE (acetylcholinesterase (Yt blood group)): chromatin immunoprecipitation assay, inferred by curator [GTRD, ReMap, TRED]; PMID 29126285, 27924024, 17202159
- CDK1 (cyclin dependent kinase 1): chromatin immunoprecipitation assay, inferred by curator [GTRD, ReMap, TRED]; PMID 29126285, 27924024, 17202159
- RB1 (RB transcriptional corepressor 1): chromatin immunoprecipitation assay, inferred by curator [GTRD, ReMap, TRED]; PMID 29126285, 27924024, 17202159
- MYH10 (myosin heavy chain 10): chromatin immunoprecipitation assay, inferred by curator [GTRD, ReMap, TRED]; PMID 29126285, 27924024, 17202159
- UBE2I (ubiquitin conjugating enzyme E2 I): chromatin immunoprecipitation assay, inferred by curator [GTRD, ReMap, TRED]; PMID 29126285, 27924024, 17202159
- IL6 (interleukin 6): chromatin immunoprecipitation assay, inferred by curator [ReMap, TRED]; PMID 29126285, 17202159
- FTH1 (ferritin heavy chain 1): chromatin immunoprecipitation assay, inferred by curator [GTRD, ReMap, TRRUST]; PMID 17565989, 29087512, 29126285, 27924024
- USP7 (ubiquitin specific peptidase 7): chromatin immunoprecipitation assay, inferred by curator [GTRD, ReMap, TRRUST]; PMID 29087512, 7642633, 29126285, 27924024
- CHGA (chromogranin A): inferred by curator [TRED]; PMID 17202159
- ARNT2 (aryl hydrocarbon receptor nuclear translocator 2): inferred by curator [TRED]; PMID 17202159
- FLI1 (Fli-1 proto-oncogene, ETS transcription factor): inferred by curator [TRED]; PMID 17202159
- FOSL1 (FOS like 1, AP-1 transcription factor subunit): chromatin immunoprecipitation assay, inferred by curator [FANTOM4_via_DoRothEA, GTRD, ReMap]; PMID 29126285, 27924024, 15806162, 20211142
- STAT3 (signal transducer and activator of transcription 3): chromatin immunoprecipitation assay, inferred by curator [GTRD, ReMap, TRED]; PMID 29126285, 27924024, 17202159
- H4C1;H4C2;H4C3;H4C4;H4C5;H4C6;H4C8;H4C9;H4C11;H4C12;H4C13;H4C14;H4C15;H4-16: DNase I footprinting, chromatin immunoprecipitation assay, electrophoretic mobility shift assay, inferred by curator [GTRD, HTRI, ReMap]; PMID 29126285, 27924024, 7779811, 22900683
- FLII (FLII actin remodeling protein): chromatin immunoprecipitation assay, inferred by curator [GTRD, ReMap, TRED]; PMID 29126285, 27924024, 17202159
- NT5E (5'-nucleotidase ecto): chromatin immunoprecipitation assay, inferred by curator [GTRD, TRED]; PMID 27924024, 17202159
- BCL2 (BCL2 apoptosis regulator): chromatin immunoprecipitation assay, electrophoretic mobility shift assay, inferred by curator [HTRI, ReMap, TRED, TRRUST]; PMID 29126285, 10542244, 17202159, 29087512, 22900683
- GABPA (GA binding protein transcription factor subunit alpha): chromatin immunoprecipitation assay, inferred by curator [GTRD, TRRUST]; PMID 10585419, 29087512, 27924024
- EGR1 (early growth response 1): chromatin immunoprecipitation assay, inferred by curator [GTRD, ReMap, TRED]; PMID 29126285, 27924024, 17202159
- IL1B (interleukin 1 beta): chromatin immunoprecipitation assay, inferred by curator [GTRD, TRED]; PMID 27924024, 17202159
- CD8A (CD8 subunit alpha): chromatin immunoprecipitation assay, inferred by curator [GTRD, ReMap, TRED]; PMID 29126285, 27924024, 17202159
- PTGS2 (prostaglandin-endoperoxide synthase 2): chromatin immunoprecipitation assay, inferred by curator [ReMap, TRED]; PMID 29126285, 17202159
- CFTR (CF transmembrane conductance regulator): inferred by curator [TRED, TRRUST]; PMID 17202159, 10075672, 29087512
- LTC4S (leukotriene C4 synthase): inferred by curator [TRED]; PMID 17202159
- DRC2 (dynein regulatory complex subunit 2): chromatin immunoprecipitation assay, inferred by curator [GTRD, TRED]; PMID 27924024, 17202159
- TH (tyrosine hydroxylase): inferred by curator [TRED, TRRUST]; PMID 17202159, 11108136, 29087512
- ATM (ATM serine/threonine kinase): chromatin immunoprecipitation assay, inferred by curator [GTRD, ReMap, TRED]; PMID 29126285, 27924024, 17202159
- CYP11B1 (cytochrome P450 family 11 subfamily B member 1): inferred by curator [TRED, TRRUST]; PMID 17202159, 11196473, 11014212, 29087512
- VIPR1 (vasoactive intestinal peptide receptor 1): chromatin immunoprecipitation assay, inferred by curator [GTRD, TRED]; PMID 27924024, 17202159
- MED21 (mediator complex subunit 21): chromatin immunoprecipitation assay, inferred by curator [GTRD, ReMap, TRED]; PMID 29126285, 27924024, 17202159
- TNF (tumor necrosis factor): inferred by curator [TRED]; PMID 17202159
- PGK1 (phosphoglycerate kinase 1): chromatin immunoprecipitation assay, inferred by curator [GTRD, ReMap, TRED]; PMID 29126285, 27924024, 17202159
- SLC20A1 (solute carrier family 20 member 1): chromatin immunoprecipitation assay, inferred by curator [GTRD, ReMap, TRED, TRRUST]; PMID 29126285, 27924024, 11722845, 17202159, 29087512
- TFRC (transferrin receptor): chromatin immunoprecipitation assay, inferred by curator [GTRD, ReMap, TRED]; PMID 29126285, 27924024, 17202159
- CALCA (calcitonin related polypeptide alpha): chromatin immunoprecipitation assay, inferred by curator [ReMap, TRED]; PMID 29126285, 17202159
- FLT1 (fms related receptor tyrosine kinase 1): inferred by curator [TRED, TRRUST]; PMID 17202159, 7499271, 29087512
- NTRK3 (neurotrophic receptor tyrosine kinase 3): chromatin immunoprecipitation assay, inferred by curator [GTRD, TRED]; PMID 27924024, 17202159
- SLC22A8 (solute carrier family 22 member 8): chromatin immunoprecipitation assay, inferred by curator [GTRD, TRRUST]; PMID 16809478, 29087512, 27924024
- NKX6-1 (NK6 homeobox 1): inferred by curator [TRED]; PMID 17202159
- TG (thyroglobulin): inferred by curator [TRED]; PMID 17202159
- NTS (neurotensin): inferred by curator [TRED, TRRUST]; PMID 17202159, 29087512, 7791794
- NR3C2 (nuclear receptor subfamily 3 group C member 2): chromatin immunoprecipitation assay, inferred by curator [GTRD, TRED]; PMID 27924024, 17202159
- JUN (Jun proto-oncogene, AP-1 transcription factor subunit): chromatin immunoprecipitation assay, inferred by curator [GTRD, ReMap, TRED]; PMID 29126285, 27924024, 17202159
- AGXT (alanine--glyoxylate aminotransferase): chromatin immunoprecipitation assay, inferred by curator [GTRD, TRED]; PMID 27924024, 17202159
- MUC2 (mucin 2, oligomeric mucus/gel-forming): inferred by curator [TRRUST]; PMID 29087512, 16227528
- UCP1 (uncoupling protein 1): inferred by curator [TRED]; PMID 17202159
- POLB (DNA polymerase beta): chromatin immunoprecipitation assay, inferred by curator [GTRD, ReMap, TRED]; PMID 29126285, 27924024, 17202159
- GOLPH3 (golgi phosphoprotein 3): chromatin immunoprecipitation assay, inferred by curator [GTRD, ReMap, TRED]; PMID 29126285, 27924024, 17202159
- TOP1 (DNA topoisomerase I): chromatin immunoprecipitation assay, inferred by curator [GTRD, ReMap, TRED]; PMID 29126285, 27924024, 17202159
- EXOC3 (exocyst complex component 3): chromatin immunoprecipitation assay, inferred by curator [GTRD, ReMap, TRED]; PMID 29126285, 27924024, 17202159
- VIP (vasoactive intestinal peptide): chromatin immunoprecipitation assay, inferred by curator [GTRD, TRED]; PMID 27924024, 17202159
- UGT8 (UDP glycosyltransferase 8): chromatin immunoprecipitation assay, electrophoretic mobility shift assay, inferred by curator [HTRI, ReMap, TRED]; PMID 17202159, 15229398, 29126285, 22900683
- AVP (arginine vasopressin): inferred by curator [TRED]; PMID 17202159
- TOP2A (DNA topoisomerase II alpha): chromatin immunoprecipitation assay, inferred by curator [GTRD, ReMap, TRED, TRRUST]; PMID 29126285, 12104051, 27924024, 17202159, 29087512
- BRCA1 (BRCA1 DNA repair associated): chromatin immunoprecipitation assay, inferred by curator [GTRD, ReMap, TRED]; PMID 29126285, 27924024, 17202159
- APEX1 (apurinic/apyrimidinic endodeoxyribonuclease 1): chromatin immunoprecipitation assay, inferred by curator [GTRD, ReMap, TRED]; PMID 29126285, 27924024, 17202159
- TSPAN31 (tetraspanin 31): chromatin immunoprecipitation assay, inferred by curator [GTRD, TRED]; PMID 27924024, 17202159
- PTPA (protein phosphatase 2 phosphatase activator): chromatin immunoprecipitation assay, inferred by curator [GTRD, ReMap, TRED]; PMID 29126285, 27924024, 17202159
- ERBB2 (erb-b2 receptor tyrosine kinase 2): chromatin immunoprecipitation assay, inferred by curator [GTRD, ReMap, TRED, TRRUST]; PMID 29126285, 10698518, 27924024, 17202159, 29087512
- CGA (glycoprotein hormones, alpha polypeptide): chromatin immunoprecipitation assay, inferred by curator [GTRD, ReMap, TRED, TRRUST]; PMID 29126285, 10341006, 27924024, 17202159, 29087512
- HLA-G (major histocompatibility complex, class I, G): inferred by curator [TRED]; PMID 17202159
- AGT (angiotensinogen): chromatin immunoprecipitation assay, inferred by curator [GTRD, TRED]; PMID 27924024, 17202159
- CIITA (class II major histocompatibility complex transactivator): chromatin immunoprecipitation assay, inferred by curator [FANTOM4_via_DoRothEA, GTRD, TRED]; PMID 17202159, 12391222, 27924024, 20211142
- SLC19A1 (solute carrier family 19 member 1): chromatin immunoprecipitation assay, inferred by curator [GTRD, TRED]; PMID 27924024, 17202159
- PCSK1 (proprotein convertase subtilisin/kexin type 1): chromatin immunoprecipitation assay, inferred by curator [GTRD, TRED, TRRUST]; PMID 17202159, 27924024, 29087512, 8999965
- COPA (coat protein complex I subunit alpha): chromatin immunoprecipitation assay, inferred by curator [GTRD, ReMap, TRED]; PMID 29126285, 27924024, 17202159
- NOS1 (nitric oxide synthase 1): inferred by curator [TRED]; PMID 17202159
- LDHA (lactate dehydrogenase A): chromatin immunoprecipitation assay, inferred by curator [GTRD, ReMap, TRED, TRRUST]; PMID 29126285, 9632793, 27924024, 17202159, 29087512
- ID2 (inhibitor of DNA binding 2): chromatin immunoprecipitation assay, inferred by curator [GTRD, ReMap, TRED]; PMID 29126285, 27924024, 17202159
- HSPA5 (heat shock protein family A (Hsp70) member 5): chromatin immunoprecipitation assay, inferred by curator [GTRD, ReMap, TRED]; PMID 29126285, 27924024, 17202159
- TEAD1 (TEA domain transcription factor 1): chromatin immunoprecipitation assay, inferred by curator [GTRD, ReMap, TRED]; PMID 29126285, 27924024, 17202159
- POLG2 (DNA polymerase gamma 2, accessory subunit): chromatin immunoprecipitation assay, inferred by curator [GTRD, ReMap, TRED]; PMID 29126285, 27924024, 17202159
- FOS (Fos proto-oncogene, AP-1 transcription factor subunit): chromatin immunoprecipitation assay, inferred by curator [GTRD, ReMap, TRED]; PMID 29126285, 27924024, 17202159
- NANS (N-acetylneuraminate synthase): chromatin immunoprecipitation assay, inferred by curator [GTRD, ReMap, TRED]; PMID 29126285, 27924024, 17202159
- CYP11B2 (cytochrome P450 family 11 subfamily B member 2): inferred by curator [TRED, TRRUST]; PMID 17202159, 11196473, 29087512
